Relations of Homo sapiens NUFIP2 in curated interaction databases, through Pathway Commons

NUFIP2 interacts with ACE2 (BioGRID) [PMID 36057605]; ACTA1 (IntAct) [PMID 26184334]; ADAMTSL4 (IntAct/BioGRID) [PMID 32296183]; AGAP3 (IntAct/BioGRID) [PMID 27173435]; AGRN (IntAct/BioGRID) [PMID 21653829]; AHCY (IntAct) [PMID 28877994]; ALDH9A1 (BioGRID) [PMID 35831314]; AMOT (BioGRID) [PMID 32296183]; ANKHD1 (BioGRID) [PMID 29395067]; ARPC4 (BioGRID) [PMID 33961781]; ASCC3 (HPRD) [PMID 17000644]; ATG13 (BioGRID) [PMID 35271311]; ATG16L1 (BioGRID) [PMID 30196744]; ATG4B (BioGRID) [PMID 35271311]; ATXN2 (IntAct/BioGRID/HPRD) [PMID 17000644, 24981860, 26184334, 28514442, 29395067, 33961781]; ATXN2L (IntAct/BioGRID/HPRD) [PMID 17000644, 24981860, 26184334, 28514442, 29395067, 33961781 and 1 more]; ATXN3 (BioGRID) [PMID 30455355]; AURKB (BioGRID) [PMID 31586073]; BAP1 (BioGRID) [PMID 35446349]; BCAR1 (BioGRID) [PMID 33001583]; BMI1 (IntAct/BioGRID) [PMID 24457600, 27705803, 34316702]; BRCA1 (BioGRID) [PMID 26831064]; BRD4 (BioGRID) [PMID 31239290]; BTRC (BioGRID) [PMID 36199071]; C1orf35 (BioGRID) [PMID 24981860].
NUFIP2 interacts with CAPRIN1 (BioGRID) [PMID 24981860, 29395067, 35271311]; CAPZB (BioGRID) [PMID 35271311]; CASC3 (BioGRID) [PMID 33961781]; CBL (BioGRID) [PMID 36470425]; CBX2 (IntAct/BioGRID) [PMID 27705803]; CBX4 (BioGRID) [PMID 24981860]; CBX6 (IntAct/BioGRID) [PMID 27705803]; CBX7 (IntAct/BioGRID) [PMID 27705803]; CCNF (BioGRID) [PMID 36114006]; CCNT1 (IntAct/BioGRID) [PMID 24981860]; CCNT2 (BioGRID) [PMID 24981860]; CCP110 (IntAct) [PMID 35709258]; CDK9 (BioGRID) [PMID 24981860]; CEP135 (IntAct) [PMID 35709258]; CEP63 (IntAct) [PMID 35709258]; CFTR (IntAct) [PMID 36012204]; CHD4 (BioGRID) [PMID 28977666]; CHRD (IntAct/BioGRID) [PMID 21653829]; CHRNA9 (BioGRID) [PMID 26186194]; CIT (BioGRID) [PMID 31586073]; CLEC14A (BioGRID) [PMID 23979707]; CLK3 (HPRD) [PMID 17000644]; CNOT1 (BioGRID) [PMID 29395067]; COMP (IntAct/BioGRID) [PMID 32296183]; COPS5 (IntAct/BioGRID) [PMID 21145461].
NUFIP2 interacts with CPSF6 (BioGRID) [PMID 24981860]; CPSF7 (BioGRID) [PMID 24981860]; CRELD1 (IntAct/BioGRID) [PMID 21653829]; CRK (IntAct/BioGRID) [PMID 25814554]; CSNK1D (BioGRID) [PMID 24981860]; CTBP2 (BioGRID) [PMID 35831314]; CTTN (IntAct/BioGRID) [PMID 24981860, 28877994]; CYSRT1 (IntAct/BioGRID) [PMID 32296183]; DAZL (BioGRID) [PMID 29395067]; DCAF13 (BioGRID) [PMID 24981860]; DCP1B (IntAct/BioGRID) [PMID 24981860, 26184334]; DDB2 (HPRD) [PMID 17000644]; DDX1 (BioGRID) [PMID 29395067]; DDX42 (BioGRID) [PMID 24981860]; DDX5 (IntAct) [PMID 26184334]; DDX56 (BioGRID) [PMID 24981860]; DDX6 (IntAct/BioGRID) [PMID 24778252, 24981860, 26184334, 28514442, 29395067, 33961781 and 1 more]; DKK3 (IntAct/BioGRID) [PMID 21653829]; DMWD (IntAct) [PMID 32814053]; DNAJC5 (BioGRID) [PMID 33961781]; DNM2 (BioGRID) [PMID 35831314]; DPCD (BioGRID) [PMID 29395067]; DRG1 (BioGRID) [PMID 35271311]; DYNLT1 (BioGRID) [PMID 26638075]; ECT2 (BioGRID) [PMID 31586073].
NUFIP2 interacts with EDC3 (IntAct) [PMID 26184334]; EDC4 (IntAct) [PMID 26184334]; EFEMP1 (IntAct/BioGRID) [PMID 21653829]; EFEMP2 (IntAct/BioGRID) [PMID 25416956, 32296183]; EGFL7 (IntAct/BioGRID) [PMID 21653829]; EIF2S3 (BioGRID) [PMID 35271311]; EIF3B (BioGRID) [PMID 35271311]; EIF3G (BioGRID) [PMID 35271311]; EIF4ENIF1 (IntAct) [PMID 26184334]; EIF5 (BioGRID) [PMID 35271311]; EIF5A (BioGRID) [PMID 24981860]; ELAVL1 (BioGRID) [PMID 19322201]; EPB41L2 (BioGRID) [PMID 24981860]; ESM1 (IntAct/BioGRID) [PMID 32296183]; ESR1 (IntAct/BioGRID) [PMID 31527615]; ESR2 (BioGRID) [PMID 29509190]; FAM76B (BioGRID) [PMID 24981860]; FAM98A (IntAct/BioGRID/HPRD) [PMID 17000644, 29395067, 29992460, 33961781]; FBL (BioGRID) [PMID 34079125]; FBLN1 (IntAct/BioGRID) [PMID 21653829]; FBLN2 (IntAct/BioGRID) [PMID 21653829]; FBLN5 (IntAct/BioGRID) [PMID 21653829, 32296183, 33961781]; FGFR1 (IntAct/BioGRID) [PMID 31980649]; FHL2 (BioGRID) [PMID 33961781]; FHL5 (IntAct/BioGRID) [PMID 32296183].
NUFIP2 interacts with FIP1L1 (BioGRID) [PMID 24981860]; FMNL1 (BioGRID) [PMID 23182705]; FMR1 (IntAct/DIP/BioGRID/HPRD) [PMID 12837692, 16407062, 29395067, 32525608]; FOXO1 (BioGRID) [PMID 36964488]; FUCA2 (IntAct/BioGRID) [PMID 32296183]; FXR1 (BioGRID) [PMID 29395067]; FXR2 (IntAct/BioGRID) [PMID 26184334, 29395067]; FZR1 (BioGRID) [PMID 33306668]; G3BP1 (IntAct/BioGRID) [PMID 19615732, 24981860, 26184334, 26777405, 28514442, 29395067 and 3 more]; G3BP2 (IntAct/BioGRID) [PMID 19615732, 24981860, 26184334, 26186194, 28514442, 29395067 and 3 more]; GAPDH (IntAct/BioGRID) [PMID 21653829]; GLI1 (BioGRID) [PMID 31462707]; GRN (IntAct/BioGRID) [PMID 21653829, 32296183, 32814053]; GSPT1 (BioGRID) [PMID 35271311]; HDAC2 (BioGRID) [PMID 30737378]; HELZ (BioGRID) [PMID 29395067]; HEXIM1 (IntAct/BioGRID) [PMID 24981860]; HMGB2 (BioGRID) [PMID 35271311]; HNRNPC (IntAct/BioGRID) [PMID 21653829]; HNRNPH1 (IntAct) [PMID 26184334]; HNRNPH2 (IntAct) [PMID 26184334]; HOXA5 (BioGRID) [PMID 24981860]; HTT (IntAct) [PMID 32814053]; HULC (BioGRID) [PMID 32572027]; ICOS (BioGRID) [PMID 29352114].
NUFIP2 interacts with IFI16 (IntAct/BioGRID) [PMID 25665578]; IGF2BP3 (BioGRID) [PMID 35031058]; INS (BioGRID) [PMID 32457219]; JUN (BioGRID) [PMID 24981860]; KBTBD4 (BioGRID) [PMID 33417871]; KCTD12 (BioGRID) [PMID 29395067]; KDF1 (BioGRID) [PMID 32239614]; KIF14 (BioGRID) [PMID 31586073]; KIF1B (IntAct) [PMID 32814053]; KIF20A (BioGRID) [PMID 31586073]; KIF23 (BioGRID) [PMID 31586073]; KLHL20 (BioGRID) [PMID 26186194]; KMT5C (IntAct/BioGRID) [PMID 24981860]; KPRP (IntAct/BioGRID) [PMID 32296183]; KRT31 (IntAct/BioGRID) [PMID 32296183]; KRT37 (IntAct/BioGRID) [PMID 32296183]; KRTAP1-3 (IntAct/BioGRID) [PMID 32296183]; KRTAP1-5 (IntAct/BioGRID) [PMID 32296183]; KRTAP10-1 (BioGRID) [PMID 32296183]; KRTAP10-3 (BioGRID) [PMID 25416956]; KRTAP10-5 (IntAct/BioGRID) [PMID 25416956, 32296183]; KRTAP10-7 (IntAct/BioGRID) [PMID 25416956, 32296183]; KRTAP10-8 (IntAct/BioGRID) [PMID 25416956, 32296183]; KRTAP10-9 (IntAct/BioGRID) [PMID 25416956, 32296183]; KRTAP11-1 (IntAct/BioGRID) [PMID 32296183].
NUFIP2 interacts with KRTAP12-3 (IntAct/BioGRID) [PMID 32296183]; KRTAP2-3 (BioGRID) [PMID 32296183]; KRTAP2-4 (IntAct/BioGRID) [PMID 32296183]; KRTAP3-2 (IntAct/BioGRID) [PMID 25416956, 32296183]; KRTAP3-3 (IntAct/BioGRID) [PMID 25416956]; KRTAP4-1 (IntAct/BioGRID) [PMID 32296183]; KRTAP4-11 (IntAct/BioGRID) [PMID 25416956, 32296183]; KRTAP4-12 (IntAct/BioGRID) [PMID 25416956, 32296183]; KRTAP4-2 (IntAct/BioGRID) [PMID 25416956, 32296183]; KRTAP4-4 (IntAct/BioGRID) [PMID 32296183]; KRTAP4-5 (IntAct/BioGRID) [PMID 32296183]; KRTAP5-11 (IntAct/BioGRID) [PMID 32296183]; KRTAP5-2 (IntAct/BioGRID) [PMID 32296183]; KRTAP5-3 (IntAct/BioGRID) [PMID 32296183]; KRTAP5-4 (IntAct/BioGRID) [PMID 32296183]; KRTAP5-6 (IntAct/BioGRID) [PMID 25416956, 32296183]; KRTAP5-9 (IntAct/BioGRID) [PMID 25416956]; KRTAP9-2 (IntAct/BioGRID) [PMID 25416956, 32296183]; KRTAP9-3 (IntAct/BioGRID) [PMID 32296183]; KRTAP9-4 (IntAct/BioGRID) [PMID 25416956]; KRTAP9-8 (IntAct/BioGRID) [PMID 32296183]; LACC1 (BioGRID) [PMID 26186194]; LARP4B (BioGRID) [PMID 35831314]; LARP7 (BioGRID) [PMID 26725010]; LBX1 (HPRD) [PMID 17000644].
NUFIP2 interacts with LCE1B (IntAct/BioGRID) [PMID 32296183]; LCE2C (IntAct/BioGRID) [PMID 32296183]; LCE2D (IntAct/BioGRID) [PMID 32296183]; LCTL (IntAct) [PMID 26184334]; LGALS13 (IntAct/BioGRID) [PMID 25416956]; LIN28A (IntAct) [PMID 34816099]; LMBR1L (BioGRID) [PMID 31073040]; LRPAP1 (BioGRID/HPRD) [PMID 17000644, 24981860]; LRRC59 (BioGRID) [PMID 32788342]; LSM12 (IntAct/BioGRID) [PMID 24981860, 26184334, 28514442, 29395067, 33961781]; LSM14A (IntAct/BioGRID) [PMID 26184334, 29395067]; LSM14B (IntAct) [PMID 26184334]; LSM2 (IntAct) [PMID 26184334]; LTBP2 (BioGRID) [PMID 33961781]; LTBP3 (IntAct/BioGRID) [PMID 21653829]; LTBP4 (IntAct/BioGRID) [PMID 21653829]; MAP1B (IntAct) [PMID 26184334]; MAP1LC3B (BioGRID) [PMID 33545068]; MAPT (IntAct) [PMID 35063084]; MATN2 (BioGRID) [PMID 27684187]; MCAT (HPRD) [PMID 17000644]; MCRIP1 (IntAct) [PMID 26184334]; MCRIP2 (IntAct) [PMID 26184334]; MDFI (IntAct/BioGRID) [PMID 32296183, 33961781]; MECP2 (BioGRID) [PMID 24981860].
NUFIP2 interacts with MED4 (IntAct/BioGRID) [PMID 25281560]; MEGF11 (IntAct/BioGRID) [PMID 32296183]; MEGF6 (IntAct/BioGRID) [PMID 21653829]; MEIS1 (HPRD) [PMID 17000644]; MEN1 (BioGRID) [PMID 35850772]; MEPCE (BioGRID) [PMID 24981860]; METAP2 (BioGRID) [PMID 35271311]; METTL17 (BioGRID) [PMID 24981860]; MEX3B (BioGRID) [PMID 29395067]; MEX3C (BioGRID) [PMID 26471122]; MFAP1 (BioGRID) [PMID 24981860]; MIB1 (BioGRID) [PMID 31462741]; MIR1-1 (BioGRID) [PMID 28431233]; MIR106B (BioGRID) [PMID 28431233]; MIR107 (BioGRID) [PMID 28431233]; MIR128-1 (BioGRID) [PMID 28431233]; MIR128-2 (BioGRID) [PMID 28431233]; MIR138-2 (BioGRID) [PMID 28431233]; MIR15B (BioGRID) [PMID 28431233]; MIR17 (BioGRID) [PMID 28431233]; MIR18A (BioGRID) [PMID 28431233]; MIR19A (BioGRID) [PMID 28431233]; MIR200C (BioGRID) [PMID 28431233]; MIR205 (BioGRID) [PMID 28431233]; MIR20B (BioGRID) [PMID 28431233].
NUFIP2 interacts with MIR21 (BioGRID) [PMID 28431233]; MIR214 (BioGRID) [PMID 28431233]; MIR25 (BioGRID) [PMID 28431233]; MIR31 (BioGRID) [PMID 28431233]; MIR34A (BioGRID) [PMID 28431233]; MIR34B (BioGRID) [PMID 28431233]; MIR363 (BioGRID) [PMID 28431233]; MIR7-2 (BioGRID) [PMID 28431233]; MIR7-3 (BioGRID) [PMID 28431233]; MIR98 (BioGRID) [PMID 28431233]; MIRLET7A1 (BioGRID) [PMID 28431233]; MIRLET7A2 (BioGRID) [PMID 28431233]; MIRLET7A3 (BioGRID) [PMID 28431233]; MIRLET7B (BioGRID) [PMID 28431233]; MIRLET7C (BioGRID) [PMID 28431233]; MIRLET7D (BioGRID) [PMID 28431233]; MIRLET7E (BioGRID) [PMID 28431233]; MIRLET7F1 (BioGRID) [PMID 28431233]; MIRLET7F2 (BioGRID) [PMID 28431233]; MIRLET7G (BioGRID) [PMID 28431233]; MIRLET7I (BioGRID) [PMID 28431233]; MKRN1 (BioGRID) [PMID 31640799]; MOB3C (BioGRID) [PMID 37536630]; MYC (BioGRID) [PMID 35013218, 36424410]; MYCN (BioGRID) [PMID 35013218].
NUFIP2 interacts with MYH4 (IntAct) [PMID 26184334]; NAA40 (BioGRID) [PMID 33916271]; NAPA (IntAct) [PMID 28877994]; NAPG (IntAct) [PMID 28877994]; NBEAL2 (IntAct) [PMID 29187380]; NBR1 (BioGRID) [PMID 33545068]; NCAPH (BioGRID) [PMID 35271311]; NCOR2 (HPRD) [PMID 17000644]; NDC80 (IntAct/BioGRID) [PMID 24981860]; NDN (IntAct/BioGRID) [PMID 32529326]; NDUFA4L2 (IntAct/BioGRID) [PMID 21653829]; NEFL (IntAct) [PMID 32814053]; NELL1 (IntAct/BioGRID) [PMID 21653829]; NELL2 (IntAct/BioGRID) [PMID 21653829]; NONO (BioGRID) [PMID 24981860]; NOTCH2NLA (IntAct/BioGRID) [PMID 21653829]; NOTCH3 (IntAct/BioGRID) [PMID 21653829]; NPC1 (BioGRID) [PMID 33144569]; NPM1 (BioGRID) [PMID 35271311]; NSRP1 (BioGRID) [PMID 24981860]; NUDT21 (BioGRID) [PMID 24981860]; NUPR1 (BioGRID) [PMID 32780723]; ODF2 (IntAct) [PMID 35709258]; OGDH (HPRD) [PMID 17000644]; OGT (BioGRID) [PMID 32994395].
NUFIP2 interacts with OTUD4 (BioGRID) [PMID 29395067]; PABPC1 (IntAct/BioGRID) [PMID 26184334, 29395067]; PABPC3 (IntAct) [PMID 26184334]; PABPC4 (IntAct/BioGRID) [PMID 26184334, 29395067, 35271311]; PABPC5 (BioGRID) [PMID 33961781]; PATL1 (IntAct) [PMID 26184334]; PBXIP1 (HPRD) [PMID 17000644]; PCBP1 (BioGRID) [PMID 27684187]; PCSK5 (IntAct/BioGRID) [PMID 25416956, 32296183]; PEAR1 (IntAct/BioGRID) [PMID 32296183]; PEX5 (IntAct/BioGRID) [PMID 21653829]; PHB1 (BioGRID) [PMID 27025967]; PHC3 (IntAct/BioGRID) [PMID 27705803]; PHGDH (IntAct) [PMID 28877994]; PHLPP1 (BioGRID) [PMID 33397691]; PINK1 (BioGRID) [PMID 31300519]; PIP4K2A (BioGRID) [PMID 24981860]; PITRM1 (BioGRID) [PMID 35831314]; PLEKHA4 (BioGRID) [PMID 31091453]; PLEKHA7 (IntAct) [PMID 28877994]; PLOD2 (BioGRID) [PMID 35831314]; PLSCR1 (IntAct/BioGRID) [PMID 21653829]; PML (BioGRID/HPRD) [PMID 17000644, 34795231]; POP1 (BioGRID) [PMID 24981860]; PPIL4 (BioGRID) [PMID 24981860].
NUFIP2 interacts with PPM1J (IntAct/BioGRID) [PMID 27880917]; PPP1R10 (BioGRID) [PMID 24981860]; PPP2R2B (IntAct) [PMID 19156129]; PRDX5 (IntAct/BioGRID) [PMID 32296183]; PRKN (BioGRID) [PMID 35987950]; PRMT1 (BioGRID) [PMID 34728620]; PRP4K (BioGRID) [PMID 24981860]; PRPF38A (BioGRID) [PMID 24981860]; PRPF40A (BioGRID) [PMID 24981860]; PSPC1 (BioGRID) [PMID 24981860, 35271311]; PTCHD1 (IntAct) [PMID 36769003]; PUM1 (BioGRID) [PMID 29395067]; PUM2 (BioGRID) [PMID 33961781]; RACK1 (BioGRID) [PMID 35271311]; RAF1 (BioGRID) [PMID 36244648]; RANBP9 (BioGRID) [PMID 35833506]; RARA (BioGRID) [PMID 35271311]; RB1CC1 (BioGRID) [PMID 34226595]; RBM15B (BioGRID) [PMID 24981860]; RBM25 (BioGRID) [PMID 24981860]; RBM33 (HPRD) [PMID 17000644]; RBM39 (BioGRID) [PMID 28302793]; RBM42 (BioGRID) [PMID 35271311]; RBM8A (BioGRID) [PMID 35271311]; RBMS2 (BioGRID) [PMID 33961781].
NUFIP2 interacts with RC3H1 (BioGRID) [PMID 26170170, 29352114, 30209976]; RC3H2 (BioGRID) [PMID 29395067, 30209976]; RCBTB2 (BioGRID) [PMID 35271311]; RCL1 (BioGRID) [PMID 24981860]; RELA (IntAct/BioGRID) [PMID 28514442, 33961781]; RGS17 (IntAct/BioGRID) [PMID 25416956]; RGS19 (IntAct/BioGRID) [PMID 32296183]; RGS20 (IntAct/BioGRID) [PMID 32296183]; RLF (HPRD) [PMID 17000644]; RNF113A (BioGRID) [PMID 35819319]; RNF4 (BioGRID) [PMID 29180619]; RNF43 (BioGRID) [PMID 34702444]; RPL10 (IntAct/BioGRID) [PMID 26496610]; RPL11 (BioGRID) [PMID 35271311]; RPL13A (IntAct) [PMID 26184334]; RPL14 (IntAct) [PMID 26184334]; RPL19 (BioGRID) [PMID 35271311]; RPL23A (BioGRID) [PMID 24981860]; RPL24 (IntAct) [PMID 26184334]; RPL29 (IntAct) [PMID 26184334]; RPL4 (BioGRID) [PMID 35271311]; RPL5 (BioGRID) [PMID 35271311]; RPL7 (IntAct) [PMID 26184334]; RPL8 (BioGRID) [PMID 24981860]; RPN1 (IntAct) [PMID 28877994].
NUFIP2 interacts with RPRD1B (IntAct) [PMID 28877994]; RPS13 (IntAct) [PMID 26184334]; RPS16 (BioGRID) [PMID 35271311]; RPS19 (BioGRID) [PMID 24981860]; RPS20 (BioGRID) [PMID 34079125]; RPS3 (IntAct) [PMID 26184334]; RPS4X (IntAct) [PMID 26184334]; RPS8 (IntAct) [PMID 26184334]; RPSA (IntAct/BioGRID) [PMID 24981860, 28877994]; RRBP1 (IntAct) [PMID 28877994]; RSPRY1 (IntAct) [PMID 28877994]; RTCB (BioGRID) [PMID 29395067]; RTRAF (BioGRID) [PMID 29395067]; SAFB (IntAct) [PMID 28877994]; SART1 (BioGRID) [PMID 24981860]; SDC4 (IntAct) [PMID 28877994]; SEC13 (IntAct) [PMID 28877994]; SEC23A (IntAct) [PMID 28877994]; SEC23B (IntAct) [PMID 28877994]; SEC24C (IntAct) [PMID 28877994]; SEH1L (IntAct) [PMID 28877994]; SEMA7A (IntAct) [PMID 28877994]; SEPHS1 (IntAct) [PMID 28877994]; SEPTIN2 (IntAct) [PMID 28877994]; SEPTIN7 (IntAct) [PMID 28877994].
NUFIP2 interacts with SERBP1 (BioGRID) [PMID 34079125]; SERPINH1 (IntAct) [PMID 28877994]; SET (IntAct) [PMID 28877994]; SETD1A (IntAct) [PMID 28877994]; SF1 (IntAct) [PMID 28877994]; SFPQ (IntAct/BioGRID) [PMID 24981860, 26184334, 28877994]; SGF29 (IntAct) [PMID 28877994]; SGTA (IntAct) [PMID 28877994]; SH3GL1 (IntAct) [PMID 28877994]; SH3KBP1 (IntAct) [PMID 28877994]; SH3RF2 (BioGRID) [PMID 24130170]; SHKBP1 (IntAct) [PMID 28877994]; SIPA1L3 (IntAct) [PMID 28877994]; SIRT6 (BioGRID) [PMID 34244565]; SIRT7 (BioGRID) [PMID 22586326]; SLBP (IntAct) [PMID 28877994]; SLC22A17 (IntAct/BioGRID) [PMID 21653829]; SMN1 (IntAct) [PMID 28877994]; SMN2 (IntAct) [PMID 28877994]; SMTN (IntAct) [PMID 28877994]; SNIP1 (BioGRID) [PMID 24981860]; SNRNP70 (IntAct) [PMID 28877994]; SNRPD3 (IntAct) [PMID 26184334]; SNW1 (IntAct) [PMID 28877994]; SNX9 (IntAct) [PMID 28877994].
NUFIP2 interacts with SORBS1 (IntAct) [PMID 28877994]; SORBS2 (IntAct) [PMID 28877994]; SOX2 (BioGRID) [PMID 21280222]; SP100 (IntAct/BioGRID) [PMID 24981860]; SPINT1 (IntAct) [PMID 28877994]; SPOP (BioGRID) [PMID 32905556]; SPRED1 (IntAct) [PMID 32814053]; SPRY2 (IntAct/BioGRID) [PMID 21653829]; SPTAN1 (IntAct) [PMID 28877994]; SPTBN1 (IntAct) [PMID 28877994]; SQSTM1 (IntAct) [PMID 28877994]; SRC (IntAct) [PMID 28877994]; SRP19 (BioGRID) [PMID 35271311]; SRP68 (BioGRID) [PMID 35271311]; SRP72 (BioGRID) [PMID 35271311]; SRP9 (BioGRID) [PMID 35271311]; SRRM2 (IntAct) [PMID 26184334, 28877994]; SRRT (IntAct) [PMID 28877994]; SSR1 (IntAct) [PMID 28877994]; STAB1 (IntAct/BioGRID) [PMID 21653829]; STAT3 (IntAct/BioGRID) [PMID 25814554]; STAU1 (BioGRID) [PMID 36232890]; STMN4 (IntAct/BioGRID) [PMID 21653829]; STOML2 (IntAct) [PMID 28877994]; STON2 (IntAct) [PMID 28877994].
NUFIP2 interacts with SUMO2 (HPRD) [PMID 17000644]; SUMO3 (IntAct) [PMID 17000644]; SWSAP1 (IntAct) [PMID 31665741]; SYK (BioGRID) [PMID 36736316]; SYNPO (IntAct/BioGRID) [PMID 21653829]; TAF2 (BioGRID) [PMID 24981860]; TARDBP (BioGRID) [PMID 20020773]; TBX3 (BioGRID) [PMID 27684187]; TCTE1 (IntAct) [PMID 26638075]; TDRD3 (BioGRID) [PMID 29395067]; THSD4 (IntAct/BioGRID) [PMID 28514442]; TIPARP (BioGRID) [PMID 35439318]; TNFRSF4 (BioGRID) [PMID 29352114]; TOMM40 (HPRD) [PMID 17000644]; TOP1 (BioGRID) [PMID 24981860]; TOP3B (BioGRID) [PMID 29395067]; TOX4 (BioGRID) [PMID 24981860]; TP53 (BioGRID) [PMID 32807901]; TRAF1 (IntAct/BioGRID) [PMID 25416956]; TRIM11 (IntAct/BioGRID) [PMID 28514442, 33961781]; TRIM31 (BioGRID) [PMID 34650049]; TRIM50 (BioGRID) [PMID 28431233]; TRIM55 (IntAct/BioGRID) [PMID 31391242]; TRIM63 (IntAct/BioGRID) [PMID 31391242]; TRIM67 (BioGRID) [PMID 36215168].
NUFIP2 interacts with TRIP4 (BioGRID) [PMID 27684187]; TSC22D3 (IntAct/BioGRID) [PMID 27173435]; TSG101 (BioGRID) [PMID 19542561]; TSPYL5 (IntAct/BioGRID) [PMID 24981860]; TSR1 (HPRD) [PMID 17000644]; UBAP2 (BioGRID) [PMID 29395067]; UBAP2L (BioGRID) [PMID 29395067]; UNK (BioGRID) [PMID 25737280]; UPF1 (BioGRID) [PMID 29395067]; USP10 (BioGRID) [PMID 24981860, 29395067]; VWCE (IntAct/BioGRID) [PMID 21653829, 28514442, 33961781]; VWF (IntAct/BioGRID) [PMID 21653829]; WDR82 (BioGRID) [PMID 24981860]; WFS1 (IntAct) [PMID 32814053]; WWP1 (BioGRID) [PMID 35264565]; WWP2 (BioGRID) [PMID 31048545]; YBX1 (IntAct) [PMID 25497084, 26184334]; YEATS2 (BioGRID) [PMID 29395067]; YPEL3 (BioGRID) [PMID 32296183]; YTHDF2 (BioGRID) [PMID 29395067]; YWHAG (HPRD) [PMID 15324660]; YY1 (BioGRID) [PMID 24981860]; ZBTB18 (IntAct) [PMID 35800763]; ZC3H18 (BioGRID) [PMID 29298432]; ZC3H7A (BioGRID) [PMID 29395067, 30995489].
NUFIP2 interacts with ZC3HAV1 (BioGRID) [PMID 29395067]; ZDHHC5 (IntAct) [PMID 31402609]; ZNF598 (BioGRID) [PMID 29395067]; ZNHIT3 (BioGRID) [PMID 29395067]; ZRANB1 (BioGRID) [PMID 35944360].
NUFIP2 is in a complex with RC3H1 (CORUM) [PMID 29352114].